Organism: Homo sapiens
Source: Harmonizome dataset DISEASES Text-mining Gene-Disease Association Evidence Scores
Set type: disease
Association: gene-disease associations from automated text-mining of biomedical literature
Measurement: association by text-mining

Genes (426):
TP53, A4GNT, MUC6, CDH1, GAST, TFF2, ERBB2, CDX2, MUC2, MUC5B, PLCE1, PTGS2, AFP, PCNA, GKN2, CHGA, GKN1, TFF1, KRT7, KRT20, SCN10A, PGC, CTSE, ZNF135, PDAP1,
CDX1, ATP4A, GALNT5, LMAN2, PTPN11, BAX, ATP12A, RILP, EGFR, CD44, VSIG1, BHLHA15, CDKN2A, CFAP251, ECD, CXCL8, CDH17, IL1B, DLX2, PPP1R10, PRIM1, SRC, A4GALT, TYMP, TNFSF10,
CASP3, ABO, MMP9, MET, NET1, FHIT, MMP7, TYMS, SYP, CCND1, NETO2, BFAR, IL1RN, CCKBR, TRIM31, HRAS, TCEAL7, VEGFA, ZDHHC2, MIR93, GMPR2, CD34, MMP2, TGFBR2, CCNB1,
PTPN4, DNTT, PKIA, SBK1, ALB, NUAK2, GPR34, AKT1, AQP12A, PTEN, GLG1, VEGFC, PEBP1, ING4, ZKSCAN1, YAP1, SCEL, MUC1, RHOB, TOP2A, FASLG, FSCN3, CEACAM6, KLF17, EBAG9,
ENO2, SST, STAT3, S100A4, RPL12, CLDN4, CTSD, FSCN2, ING5, SMAD4, TNFRSF10B, RUNX3, BIRC5, TXNDC5, ZNF23, ADAMDEC1, ZNRF3, INHBC, DPYD, PTPN3, MTHFR, SLC52A3, HIF1A, CD4, PCSK9,
IL2, NUCKS1, HPGD, ELP1, MAP3K3, MUC4, MTAP, MIR133B, PROM1, UBE2E3, RRH, CD247, FSCN1, CTNNB1, ARHGEF2, WWOX, SALL4, CTNND1, NLRX1, UBE2E2, HSPB7, NQO1, LGR5, RPL29, MLH1,
XRCC1, KRT18, NDUFS8, LMTK3, ROS1, PARP1, ISX, ARID2, SRI, PHB1, RASSF1, CBLIF, GSTM1, TIMP3, TGFBR1, TFF3, NSL1, FPR3, LTO1, ZEB2, MIR21, GSTT1, GSTT4, CIDEB, JUN,
HLA-DQA1, ABCB1, HLA-DQA2, KRT8, HRH2, KRT17, DIABLO, ZFP36L1, SSTR3, TLR4, RIN1, CD79A, REG4, CLDN7, EPHB3, ERCC1, MKI67, IGF2, RTKN, HMGB1, KLF5, FGF4, STOML2, S100A2, MIR203A,
STMN1, CIAPIN1, TAGLN, MMP11, HNF4A, CNN1, MYC, ZP4, TGFB1, ATP1B1, KRAS, UPK1A, EFNA1, HBEGF, PRKCI, ALPG, ALPP, ALPL, AXL, GSTA3, GSTP1, GSTA2, SERPINB3, GSTA4, DNAH8,
ID4, CD55, TNFAIP8, ID1, MAP2K4, CEMIP, DAPK1, GSTA1, CXCR6, MMP10, MYEOV, EIF5A2, APP, KLF8, PTGER4, CTDSPL, ERH, MAPK3, MLST8, CASP8, PTGS1, ST3GAL3, TIE1, PBX2, ESR1,
SPARCL1, HMGB3, NOCT, ANXA1, RBM3, BPIFA1, BCL2, FOS, LTA, FOXP3, TIMP1, AMIGO2, CTSB, RIOX2, EIF3A, GAB1, PIP, DEFB4A, MMP1, CCDC62, AFDN, FLT1, KLF4, MMP17, ADAM17,
SHF, KLHL21, MIR31, ART3, CD68, CCAR2, AQP5, ANXA5, ACP3, MARK2, GPR135, ICAM1, TIMP2, ODC1, ANO7L1, CYP2A6, CDH2, FGF7, BCL2L12, UVRAG, FXYD3, SFRP2, DLEC1, CLDN1, RNPEP,
UCKL1, CXCL16, FABP9, UCK1, CTTN, PSCA, MIR223, KRT19, IL10, PRPS2, JAM3, AHRR, SRRM2, TNS1, HLTF, CLDN3, CD6, PIR, NCAM1, AQP3, SULT2B1, NRAS, ANO1, TNF, RPL22,
TMPRSS13, CDK8, PDCD4, NOD1, CDC42, PDGFRA, UBA1, PRND, SH3GL1, CAT, HLA-F, HCG4P11, RBPJ, IGHA1, EPOR, CEACAM1, UBE2N, NFATC3, CARD17P, CCN1, AIFM1, FZD6, CXCL12, HBA2, SHMT2,
OGA, XRCC3, PIM3, MIR25, GADD45G, GLI1, XRCC2, SFRP5, PKM, GADD45B, SI, B4GALT5, REXO1L1P, THBS1, SFRP4, SHMT1, SHH, DKK3, RPTOR, WIF1, PGRMC1, DFFA, LGALS7, MTRR, PRSS1,
PAX7, IGF2R, ERCC4, GADD45A, DCC, CASP7, SFRP1, ERCC2, MDM2, XPC, CDKN2B, BMI1, PTPRC, APOLD1, FAP, CXCR2, MMP12, MTR, KITLG, CD8B, DNM2, BSG, TFRC, FBXL20, IL17A,
KISS1, CASP6, B3GAT1, MBP, CA9, LYZ, CSN1S1, IFT122, SMAD2, PDGFB, NF1, CD82, ACTB, LGALS1, MMP13, MGAT5, CD24, UCK2, BID, AXIN1, MT-ATP8, CDKN1A, SERPINB1, NANOG, PDGFRB,
GATA5

Gene set: stomach carcinoma
A stomach cancer that is located_in the stomach. (Human Disease Ontology, DOID_5517)
